ZBTB8A (zinc finger and BTB domain containing 8A)
Homo sapiens, ChIP-Atlas target genes

Method: ChIP-seq peaks within 1 kb of the transcription start site, averaged over public experiments; at most 1,000 genes are listed

Genes ranked by mean peak score (1000):
RLIG1, TTYH2, TOR1A, INKA2, DDX20, NUP42, SAMD4B, TPR, ODR4, RPS12, SMIM10L2A, GZF1, DYNLT2, ERMARD, MACIR, BCKDK, RIOK3, SOAT1, CKAP2L, CEP120, CC2D1B, MRPL38, MYORG, SMIM10L2B, CYCS,
PSMG1, ABCB10, UQCRQ, GDF9, DBP, FCSK, MANEA, PSMD8, NDUFV3, BAG6, TIMCC, ZNF416, FADS2, FADS1, NFYC, ASNS, CDC73, UACA, EIF3D, ZCCHC3, CHAC1, UBR2, CLTC, EMC3, JRKL,
CCDC82, TAMM41, HNRNPL, EPM2A, NUP107, KPNB1, SPOUT1, TSTD3P, PPIB, CS, DARS2, CENPL, SLC25A16, CENPF, HACE1, CERS6, ING4, AKT1S1, SIRT2, NFKBIB, TSPYL1, DSE, CYTH2, ZNF76, AP3B2,
TBC1D17, MKI67, WDR35, GUK1, SRP9, SMYD4, RPA1, TSFM, C1QTNF6, FLOT1, MDN1, MYNN, BRWD1, NCBP2AS2, NCBP2, HNRNPD, RAP1B, ZBED4, NELFB, PEDS1-UBE2V1, PEDS1, TFRC, HUWE1, HDAC2, ALDOA,
RABGEF1, ATP5MC1, RAB18, MARCHF8, FAN1, ZDHHC4, RPS19, FNDC3A, CC2D2B, ROGDI, METTL23, JMJD6, SOX12, BIRC2, TMBIM4, FBXO31, OSBPL11, SUMO3, PRDM10, UBTD1, MMS19, CDKN2AIP, ITSN2, ANAPC11, ALYREF,
DYNLT2B, NUDT19, FRMD5, CCNT1, NFE2L1, KHNYN, CBLN3, LMNB1, GNA13, ANKRD10, TMEM229B, PLEKHH1, UBALD1, EVI5L, SEPTIN2, HDLBP, PUF60, SNX24, PPDPF, IDI1, TBC1D30, SZRD1, GNS, RNPS1, CANX,
ZNRD2, EPHX1, AMN1, ZBTB35, NMNAT1, LZIC, XRCC2, USP42, PTBP2, CRYBG3, SNAPC3, LPCAT4, BLOC1S5, SIPA1L2, C16orf95, WWOX, HPSE, NR1D2, NKIRAS1, FAM151B, MAP3K3, SERINC5, KCNK5, RCC1, POLA1,
RAD51AP1, FERRY3, NBPF1, CLPTM1, CCDC7, ADK, PGGT1B, TOMM22, PABPC4, PTP4A1, ZNF771, CCNG2, RSF1, AAMDC, SESN1, CEP57L1, ZNF593, VPS16, PCED1A, C1orf232, ZBTB5, VPS29, RAD9B, MRPL40, HIRA,
STX16, HSP90AA1, FOXA2, SLC35E2B, RUSC1, ZCCHC9, ADAM22, RHEB, PHC2, HDGF, H4C15, H4C14, TPTEP2-CSNK1E, NBEAL2, MTFR1, TXN2, FOXN2, AMACR, FUT4, CNPPD1, ABHD12, PARP2, KANSL1, ZNF449, ZNF644,
PNRC1, MEF2A, NDE1, CCDC91, DIRAS2, WRAP73, MACROH2A2, ZNF821, JOSD1, PDCD2, ANKRD36C, MTMR7, KLHL26, ZSCAN22, BMPR1A, MCUR1, PHLDA1, SLC35G2, ACCS, WDR62, THAP8, PHYHD1, DDX50, NPAS4, ALG10,
RAB39A, EEF1A1, SPRTN, HOOK1, EXOC8, CCDC6, SH3BGRL2, PHF23, POLR3G, MBLAC2, LLGL2, ZNF585A, FAM20B, GET1-SH3BGR, GET1, PDLIM5, CNIH4, PDCD5, RHPN2, CYP1B1, BCL2L2-PABPN1, BCL2L2, MUS81, NDUFS7, SORBS1,
CD47, PYGO2, LOC101928120, KPNA3, CCPG1, PIERCE2, HPS6, PARP9, DTX3L, PPIC, GGNBP2, DNAJC6, TTI2, TBCB, POLR2I, TASOR, RAVER2, NMRAL1, HMOX2, GFPT2, STMND1, LIN54, SMPD1, TMEM214, RETREG2,
CRKL, CRYM, FGGY, VAX2, SMAD2, HOXB7, BBS7, DNAJB4, YWHAE, SPRYD4, ADRM1, FMR1, CYP20A1, DPY19L1, PLAA, IFT74, G3BP1, CRTAP, USP34, PRDM4, ZDHHC14, ERBB3, UBAP2, SUPT3H, ACOT7,
DPH5, MOB3A, IZUMO4, LPCAT3, FUBP1, ZNF764, ICAM4, MFGE8, AKAP11, TGIF2, NUDT2, KIF24, AMOTL1, FAM13B, SMPD2, PPIL6, PLK3, TOP6BL, ZNF140, FBXO33, REV3L, GNAI2, TBX3, EP300, DGKH,
PTGES2, PELO, ITGA1, XKR7, VPS26C, LNPEP, PFN1, ROR1, MME, INTS9, HMBOX1, CIZ1, GTF2H2C_2, ATF6, ZNF518A, FER, SCARB1, MRPL55, PURA, NHLRC2, DCLRE1A, CNOT8, WDR53, FBXO45, C18orf21,
HAUS4, ALG10B, RHOF, UBR5, RXYLT1, PCBD2, CNIH3, SMDT1, GTF2H2C, AKAP8, RRAGD, METTL26, YWHAZ, MEGF9, CDIP1, KMT2E, DUSP28, ANKMY1, SYNRG, RAD52, TSEN54, CLASP2, CASKIN2, ZNF567, GCH1,
SERPINI1, PDCD10, DCBLD2, SEPTIN5, SLC31A1, FKBP15, FAHD2B, RNF125, TSEN2, ACTR3C, MAP2K3, DNM1L, PRR14, C11orf24, MOB4, MRPL17, ODAD1, IQSEC3, PPP1R3E, CPM, SCNM1, LYSMD1, BHLHE40, TCEANC, DNPEP,
EFCAB12, MAP4K5, ATL1, RP2, TSACC, CCT3, FOSL1, APBB2, APOLD1, ULBP2, TIAM2, DHCR24, MARCHF7, KMT2C, DCLRE1B, AP4B1, TMEM129, TACC3, CSNK1G2, HACD1, ADPGK, PPP3CA, RNF207, NINL, TLR5,
CROT, BOLA3, SMURF2, ING2, DDX59, FHIP1B, EMX2, PHYH, TOB1, RAB14, GSN, VKORC1, MCM5, CTDP1, LYST, SURF2, SURF1, SLFN5, JAK2, SINHCAF, ZNF555, AURKB, LZTS3, GALNT10, MYO6,
SNAPC1, EBAG9, FAM177A1, TMLHE, SPRY3, PALLD, CPLANE2, CUEDC1, GPR161, CYP4V2, OLFML2B, LUC7L2, ERAP1, NCAPD2, MRPL51, SAYSD1, METAP1, STARD9, YPEL3, REX1BD, SPNS1, ELAVL3, POLE2, ARHGAP28, IBA57,
ZBTB42, DISP1, TMEM242, TMEM191C, DNAJC3, RCAN2, CZIB, BATF3, IFT88, TRIM59, CCDC134, COX20, PLEKHF1, LRRC10B, MTRFR, KIAA0040, PROCA1, AKT3, PRDM5, FAM86B1, GDI2, VEZT, FGD6, FBXO4, COL5A1,
COA3, CNTD1, SPATC1L, GSR, ACBD3, ZNF813, TATDN2, GPX1, TSPAN9, TAF3, SEPTIN8, FAM174C, APH1B, ZNF25, HINT1, ARC, TRMT2A, RANBP1, NET1, NSUN6, RNF4, DDX18, URI1, CENPH, ZNF77,
GTF2H5, MYL12B, SLAIN2, CDKN2A, RIPPLY2, LLGL1, ZNF775, ANXA4, ANKRD28, LDHA, TMED2, CHLSN, ARL5B, ZNF84, ZBED3, TSHZ3, AKR1B1, SLC9B1, ZHX1-C8orf76, ZHX1, ZBTB8A, PER1, PXT1, KCTD20, GPR176,
THAP12, GVQW3, EPB41L5, PDLIM3, FARP2, TTLL12, TADA1, STX17, SCO2, ACADM, OPN3, CHML, CADPS2, NOC4L, DDX51, IL6ST, COL4A4, COL4A3, TMPO, SERTM1, PUSL1, ACAP3, CEP78, ADAM15, SYK,
POLN, HAUS3, VPS13A, RUNX1, LRIF1, MALSU1, EIF2B5, AGTPBP1, PYCR2, CERKL, RUFY3, ODF2, AFDN, RELT, CBX6, TMEM70, NCAPH2, LMF2, RTL10, GNB1L, ROBO3, TMEM191B, TUBGCP3, DLGAP5, ENAH,
CYB5B, GBX1, RGP1, MECR, GBA2, TADA2B, CFAP184, SELENOK, RNF113A, NDUFA1, CDK17, ZYG11A, GRHL3, CARHSP1, ANKRD36, CAMK4, P4HA1, STK26, EZH1, RBM27, LRWD1, ALKBH4, EZR, MARCKS, PRKAG2,
LACC1, CCDC122, NSMCE4A, CD302, TTC1, LUC7L3, HNRNPDL, ENOPH1, SRSF5, LRFN4, ZNF536, ZNF638, EIF2AK4, ANXA6, GSK3B, CPLANE1, RNF14, PARP4, PTPRG, HHAT, DEGS1, EMC4, GPCPD1, TCAIM, TSR1,
TPPP, SGSM2, EEA1, RNF7, CDC27, XKR8, ZNF277, DOCK4, HES1, ZFP1, PCGF1, TUBB4B, BCAT2, PKN3, GOLPH3, EGR1, ARID3B, IQSEC1, MTCP1, KMT2B, CMC4, BRCC3, TMEM44, NDUFC1, NAA15,
SUCLA2, TAB1, RCBTB1, RCCD1, TRIM36, ZCWPW1, MEPCE, KIF21A, CLU, USP48, GFER, SYT17, FAM53C, CLPX, CDC25C, CCDC74B, WBP4, ELF1, DCUN1D4, CAPRIN2, LAP3, RPS4X, EPC1, TLN1, TGM2,
CREB3, MEX3B, TUFM, SH2B1, FBXO9, CEP68, PYROXD1, PNMT, ZNF281, SPOP, FNBP4, SEC13, SLC25A11, RNF167, IRS2, PWP2, LOC102724159, ACE, RPL5, ATP7B, ALG11, CACFD1, PRICKLE1, BAG2, ZBTB18,
ZNF487, SMAP2, MTHFD1L, ZNF337, C8orf88, IMPDH1, VPS18, PTK2, SLC39A8, PIAS1, KDM2A, GDNF, CCDC88A, STK40, MRPL44, MAPK6, CLASP1, ADO, FAM8A1, RRM2B, PPP4R3A, SEMA4F, CASD1, SNX7, GPD1L,
DNAH14, DDX46, AP2A1, NEXN, FRAT2, HEBP1, FAM76B, CEP57, SPRING1, RNFT2, POLR2J3, CCDC57, ZNF200, FOXE1, FAM171B, SIKE1, ACOT9, ZDHHC16, EXOSC1, ACSL1, FOXD2, CARMIL1, RBKS, BABAM2, NFATC2IP,
DYNLT3, ASPHD2, ZNF713, SHLD2, GLUD1, TTL, IFI30, DNAH2, TEX261, DBX2, MAPK7, B9D1, ATP2A2, ENO2, COMMD1, CCT4, MAN2A1, CRLF3, HECTD2, CDADC1, CCSAP, PLEKHH2, RNF130, ATG16L1, SLC16A9,
AP3S1, ECI1, TMEM50B, ETS1, IWS1, KLHL27, DNAJC1, IDNK, EPHA7, ARL17B, ARL17A, BRMS1L, UCK2, AK7, VPS36, SPIRE1, PSMG2, EGLN1, PIM1, AIG1, REEP5, ZNF446, GTF2H2, SMYD3, ZNRF1,
EFNB2, PTHLH, ZNFX1, ADISSP, MCCC1, SPHK1, CSRNP2, CAMKK1, TMEM147, TSGA10, SLC25A6, C2orf15, TTK, AGPS, ZNF3, STAC, VSNL1, PFKFB4, JPT2, NR4A1, TP53I3, SLC38A2, SLC25A38, SUN2, MAML1,
IRF1, CRELD1, ATXN2, TMSB10, HBQ1, KCNMB4, OSR2, KCTD15, MTO1, STMN3, FRMPD1, PTK7, CSTB, TNFRSF19, ERGIC1, RNASEH1, NSD2, PKNOX1, KRT18, HINT3, ACAA2, TESK2, PKP4, HBEGF, HACD2,
BCAR3, ELAVL2, PHKG2, CHCHD3, MACROD2, DHRS4, TADA2A, ACACA, ZNF609, PCM1, THRB, TEDC1, SENP8, PDCD4, MYO9A, WEE1, CNTLN, MZT2A, TM2D3, VSIG10, DYNC2I2, KBTBD7, ID4, PIN4, CHGB,
ZDHHC17, HSD17B7, COIL, BRD3, RGS9, RNF141, SLC35E2A, FZD9, DCLRE1C, UFSP1, PRUNE2, PRKAA2, XPNPEP3, ST13, SLC27A1, GNAZ, ZNF436, KDSR, B3GALNT2, LRFN1, WNT2B, ATP6V0E2, EPB41L4B, CIMIP6, ACADVL,
ZNF460, SEC16A, C9orf163, AMD1, HFM1, CCDC148, FANCC, DST, BEND6, PDLIM7, SUMO2, NOC3L, SNX14, POPDC3, FRMD6, GAPDH, PRMT2IP, THTPA, MT1X, TSPAN5, TBC1D4, ANKRD9, USP4, POLDIP3, PAFAH1B1,
UCKL1, ADM, SPAG4, ZNF747, NOP14, GRK4, TMEM64, GSPT1, ZBTB22, SMCHD1, RRAGC, ROBO2, CARD19, ATF2, HIF1A, ZNF783, KIF26A, SMC5, PCYOX1, LGR5, FICD, FBXO21, H4C8, ARL6IP4, TXNDC11
